GO term: U2-type post-spliceosomal complex
Species: Rattus norvegicus
Database: Gene Ontology annotations
Description: A spliceosomal complex that is formed following the second splicing event and contains the spliced product, the excised intron, and three snRNPs, U5, U2 and U6.
Identifier: GO:0071021
Synonyms: major post-spliceosomal complex
Parent terms: is a U2-type spliceosomal complex; is a post-spliceosomal complex
Aspect: cellular component
Evidence codes: IBA biological aspect of ancestor

Genes annotated directly (1):
- Prpf18 (pre-mRNA processing factor 18): part of, IBA
